GOBP_TRNA_WOBBLE_URIDINE_MODIFICATION
Homo sapiens, MSigDB 2026.2.Hs, GO biological process

tRNA wobble uridine modification

Exact source: GO:0002098

Members (19):
ALKBH8, CTU1, CTU2, DPH3, ELP1, ELP2, ELP3, ELP4, ELP5, ELP6, GTPBP3, KTI12, MOCS3, MPST, MTO1, TRMT112, TRMT9B, TRMU, URM1
